Organism: Danio rerio
Source: Alliance of Genome Resources disease annotations
Evidence codes: IEA electronic annotation

Associated genes (1):
- cyb5r3 (cytochrome b5 reductase 3): marker via orthology, IEA based on CYB5R3 (Hsa)

Disease: estrogen receptor-negative breast cancer
A hormone receptor-negative breast cancer that is characterized by the absence of estrogen receptors.
Identifier: DOID:0060076
Parent terms: is a hormone receptor-negative breast cancer
